# abnormal tertiary ovarian follicle morphology

Organism: Mus musculus
Source: Mouse Genome Informatics, Mammalian Phenotype annotations of single-gene genotypes

any structural anomaly in the ovarian follicle in which the primary oocyte attains its full size and is surrounded by an extracellular glycoprotein layer (zona pellucida) that separates it from a peripheral layer of follicular cells permeated by one or more fluid-filled antra; the primary oocyte occupies the cumulus oophorus while the theca of the follicle develops into internal and external layers

Genes whose perturbation gives this phenotype (9):
- Cyp19a1 (cytochrome P450, family 19, subfamily a, polypeptide 1): Cyp19a1<tm1Esi>/Cyp19a1<tm1Esi> PMID:12205030
- Gmnc (geminin coiled-coil domain containing): Gmnc<tm1.1Strc>/Gmnc<tm1.1Strc> PMID:26933123
- Ubb (ubiquitin B): Ubb<tm1Rrk>/Ubb<tm1Rrk> PMID:18070917
- Tm9sf5 (transmembrane 9 superfamily member 5): Tm9sf5<em1Dzha>/Tm9sf5<em1Dzha> PMID:34635817
- Npc1 (NPC intracellular cholesterol transporter 1): Npc1<m1N>/Npc1<m1N> PMID:15105438
- Esr1 (estrogen receptor 1 (alpha)): Esr1<tm1.1Lja>/Esr1<+> PMID:12351685; Esr1<tm1.1Ics>/Esr1<tm1.1Ics> PMID:24371309
- Fmr1 (fragile X messenger ribonucleoprotein 1): Fmr1<tm1Usdn>/Fmr1<tm1Usdn> PMID:22470123
- Esr2 (estrogen receptor 2 (beta)): Esr2<tm1.1Gust>/Esr2<tm1.1Gust> PMID:25848008
- Lhb (luteinizing hormone beta): Lhb<tm1Kmr>/Lhb<tm1Kmr> PMID:17350160

Further genes annotated to more specific terms (42):
- Abhd2 (abhydrolase domain containing 2)
- Agpat1 (1-acylglycerol-3-phosphate O-acyltransferase 1)
- Ahr (aryl-hydrocarbon receptor)
- Amh (anti-Mullerian hormone)
- Aqp4 (aquaporin 4)
- Asah1 (N-acylsphingosine amidohydrolase 1)
- Cdkn1b (cyclin dependent kinase inhibitor 1B)
- Cpeb3 (cytoplasmic polyadenylation element binding protein 3)
- Csf1 (colony stimulating factor 1 (macrophage))
- E330023G01Rik (RIKEN cDNA E330023G01 gene)
- Eef2k (eukaryotic elongation factor-2 kinase)
- Fst (follistatin)
- Gas2 (growth arrest specific 2)
- Gclm (glutamate-cysteine ligase, modifier subunit)
- Ggt1 (gamma-glutamyltransferase 1)
- Gnrhr (gonadotropin releasing hormone receptor)
- Gpr149 (G protein-coupled receptor 149)
- Grem2 (gremlin 2, DAN family BMP antagonist)
- Hmmr (hyaluronan mediated motility receptor (RHAMM))
- Hsf2bp (heat shock transcription factor 2 binding protein)
- Irs2 (insulin receptor substrate 2)
- Kit (Kit proto-oncogene receptor tyrosine kinase)
- Nfe2l2 (nuclear factor, erythroid derived 2, like 2)
- Nsmf (NMDA receptor synaptonuclear signaling and neuronal migration factor)
- Polr3h (polymerase (RNA) III (DNA directed) polypeptide H)
- Prkaa1 (protein kinase, AMP-activated, alpha 1 catalytic subunit)
- Prop1 (paired like homeodomain factor 1)
- Ptpn6 (protein tyrosine phosphatase, non-receptor type 6)
- Scaper (S phase cyclin A-associated protein in the ER)
- Sgpl1 (sphingosine phosphate lyase 1)
- Sh2b1 (SH2B adaptor protein 1)
- Smad3 (SMAD family member 3)
- Sry (sex determining region of Chr Y)
- Taf4b (TATA-box binding protein associated factor 4b)
- Tbpl2 (TATA box binding protein like 2)
- Tgfbr3l (transforming growth factor, beta receptor III-like)
- Tiparp (TCDD-inducible poly(ADP-ribose) polymerase)
- Uchl1 (ubiquitin carboxy-terminal hydrolase L1)
- Vrk1 (vaccinia related kinase 1)
- Wdr11 (WD repeat domain 11)
- Zp2 (zona pellucida glycoprotein 2)
- Zp3 (zona pellucida glycoprotein 3)

Identifier: MP:0009363
Synonyms: abnormal antral follicle morphology; abnormal folliculus ovaricus tertiarius morphology; abnormal folliculus ovaricus vesiculosus morphology; abnormal Graafian follicle morphology; abnormal vesicular follicle of ovary morphology; abnormal vesicular ovarian follicle morphology
Parent terms: is a abnormal ovarian follicle morphology
Child terms with annotated genes: abnormal tertiary ovarian follicle number (45)
